Organism: Homo sapiens
Source: miEAA, NPInter mature

microRNAs (19):
hsa-miR-1265, hsa-miR-1276, hsa-miR-1912-3p, hsa-miR-212-3p, hsa-miR-3140-3p, hsa-miR-3192-5p, hsa-miR-330-3p, hsa-miR-335-3p, hsa-miR-33a-3p, hsa-miR-33b-3p, hsa-miR-370-3p, hsa-miR-376a-3p, hsa-miR-376b-3p, hsa-miR-515-3p, hsa-miR-548k, hsa-miR-550a-5p, hsa-miR-562, hsa-miR-596, hsa-miR-625-3p

microRNA set: PLIN1
